# MHC class I protein binding

Organism: Macaca mulatta
Source: Gene Ontology annotations
Aspect: molecular function
Evidence codes: IBA biological aspect of ancestor; IEA electronic annotation; ISS sequence or structural similarity

Binding to a major histocompatibility complex class I molecule; a set of molecules displayed on cell surfaces that are responsible for lymphocyte recognition and antigen presentation.

Genes annotated directly (2):
- CD244 (CD244 molecule): enables, IBA; IEA
- LILRB1 (leukocyte immunoglobulin like receptor B1): enables, ISS

Genes annotated directly: enables, IEA (9):
KLRK1, DERL1, MAMU-E, CD8B, TUBB, PSMB8, ATP5F1A, MFSD6, VCP

Identifier: GO:0042288
Synonyms: major histocompatibility complex class I binding
Parent terms: is a MHC protein binding
